CLIDINIUM
Homo sapiens, Probes & Drugs

Targets (8):
- AMPC: biochemical pActivity 6.2
- CHRM1 (cholinergic receptor muscarinic 1): biochemical pActivity 8.51
- CHRM2 (cholinergic receptor muscarinic 2): antagonist; biochemical pActivity 9.6
- CHRM3 (cholinergic receptor muscarinic 3): antagonist; biochemical pActivity 9.6; drug target
- CHRM4 (cholinergic receptor muscarinic 4): biochemical pActivity 8.33
- CHRM5 (cholinergic receptor muscarinic 5): biochemical pActivity 8.17
- KCNH2 (potassium voltage-gated channel subfamily H member 2): biochemical pActivity 5.89
- SLC6A4 (solute carrier family 6 member 4): biochemical pActivity 4.54
